Organism: Rattus norvegicus
Source: miEAA, GO Annotations indirect mature

microRNAs (2):
rno-miR-145-5p rno-miR-9a-5p

microRNA set: hepatic stellate cell activation (GO:0035733)
